# rps3

Organism: Homo sapiens
Source: Harmonizome dataset GeneRIF Biological Term Annotations
Set type: biological term
Association: gene-biological term associations from literature-supported statements describing functions of genes
Measurement: association by literature curation

ribosomal protein S3. Ribosomes, the organelles that catalyze protein synthesis, consist of a small 40S subunit and a large 60S subunit. Together these subunits are composed of 4 RNA species and approximately 80 structurally distinct proteins. This gene encodes a ribosomal protein that is a component of the 40S subunit, where it forms part of the domain where translation is initiated. The protein belongs to the S3P family of ribosomal proteins. Studies of the mouse and rat proteins have demonstrated that the protein has an extraribosomal role as an endonuclease involved in the repair of UV-induced DNA damage. The protein appears to be located in both the cytoplasm and nucleus but not in the nucleolus. Higher levels of expression of this gene in colon adenocarcinomas and adenomatous polyps compared to adjacent normal colonic mucosa have been observed. This gene is co-transcribed with the small nucleolar RNA genes U15A and U15B, which are located in its first and fifth introns, respectively. As is typical for genes encoding ribosomal proteins, there are multiple processed pseudogenes of this gene dispersed through the genome. Multiple alternatively spliced transcript variants encoding different isoforms have been found for this gene. [provided by RefSeq, May 2012] (NCBI Entrez Gene Database, 6188)

Genes (13):
CDK1, IKBKB, MDM2, NFKB1, NFKBIA, PRKCD, PTPA, RELA, RPS3, SUMO1, TP53, TRADD, TRAF2
